Organism: Caenorhabditis elegans
Source: WormEnrichr library InterPro Domains 2019
Set type: genes whose proteins contain a domain or belong to a family

Genes (12):
- set-9 (Histone-lysine N-methyltransferase set-9)
- lin-59 (putative histone-lysine N-methyltransferase lin-59)
- set-26 (Histone-lysine N-methyltransferase set-26)
- chd-3 (Chromodomain-helicase-DNA-binding protein 3 homolog)
- rpy-1 (43 kDa receptor-associated protein of the synapse homolog)
- lin-49 (Protein lin-49)
- jmjd-1.2 (JmjC domain-containing protein;Lysine-specific demethylase 7 homolog)
- slx-1 (Structure-specific endonuclease subunit SLX1 homolog)
- let-418 (Protein let-418)
- dpff-1 (Zinc finger protein dpff-1)
- nurf-1 (Bromo domain-containing protein;Bromodomain-containing protein;DDT domain-containing protein;Nucleosome-remodeling factor subunit NURF301;Nucleosome-remodeling factor subunit NURF301-like)
- rbr-2 (Lysine-specific demethylase rbr-2)

Gene set: Zinc finger, PHD-type
